gga-miR-12294-5p
Gallus gallus, miRDB v6.0

Method: targets predicted by MirTarget, scored from 50 to 100; a score above 80 is most likely real

Predicted targets, score 80 to 90 (70):
- ADPRHL2 (ADP-ribosylhydrolase like 2)
- AGO1 (argonaute 1, RISC catalytic component)
- AMER1 (APC membrane recruitment protein 1)
- ARHGEF16 (Rho guanine nucleotide exchange factor 16)
- ATP5MJ (ATP synthase membrane subunit j)
- BEND6 (BEN domain containing 6)
- BIRC7 (baculoviral IAP repeat containing 7)
- C16orf96 (chromosome 16 open reading frame 96)
- C3orf18 (C3orf18 homolog)
- COL19A1 (collagen type XIX alpha 1 chain)
- CXCL12 (C-X-C motif chemokine ligand 12)
- CXCL21 (C-X-C motif chemokine ligand 21)
- DDX42 (DEAD-box helicase 42)
- DNM1 (dynamin 1)
- DUSP27 (dual specificity phosphatase 27 (putative))
- DVL1 (dishevelled segment polarity protein 1)
- ENC1 (ectodermal-neural cortex 1)
- FAM60A (family with sequence similarity 60 member A)
- FAN1 (FANCD2/FANCI-associated nuclease 1)
- FHOD3 (formin homology 2 domain containing 3)
- GGT2 (gamma-glutamyltransferase 2)
- GTPBP8 (GTP binding protein 8 (putative))
- HEATR5B (HEAT repeat containing 5B)
- IFFO2 (intermediate filament family orphan 2)
- IGFALS (insulin like growth factor binding protein acid labile subunit)
- IL13RA1 (interleukin 13 receptor subunit alpha 1)
- ISL1 (ISL LIM homeobox 1)
- KCNK16 (potassium two pore domain channel subfamily K member 16)
- KCTD5 (potassium channel tetramerization domain containing 5)
- KIAA1549 (KIAA1549)
- LOC417937 (solute carrier family 23 member 1-like)
- LOC424740 (uncharacterized LOC424740)
- MFSD11 (major facilitator superfamily domain containing 11)
- MTX3 (metaxin 3)
- NEURL1 (neuralized E3 ubiquitin protein ligase 1)
- NFATC3 (nuclear factor of activated T-cells 3)
- NOX4 (NADPH oxidase 4)
- NR6A1 (nuclear receptor subfamily 6 group A member 1)
- NSMF (NMDA receptor synaptonuclear signaling and neuronal migration factor)
- NTRK2 (neurotrophic receptor tyrosine kinase 2)
- PI4K2B (phosphatidylinositol 4-kinase type 2 beta)
- PITPNM3 (PITPNM family member 3)
- POU2F1 (POU class 2 homeobox 1)
- PRC1 (protein regulator of cytokinesis 1)
- PRPF38B (pre-mRNA processing factor 38B)
- PRTG (protogenin)
- RAP1B (RAP1B, member of RAS oncogene family)
- RAPGEF4 (Rap guanine nucleotide exchange factor 4)
- RASA3 (RAS p21 protein activator 3)
- RYK (receptor-like tyrosine kinase)
- S1PR3 (sphingosine-1-phosphate receptor 3)
- SETD6 (SET domain containing 6)
- SF3B4 (splicing factor 3b subunit 4)
- SH2B1 (SH2B adaptor protein 1)
- SLC35D2 (solute carrier family 35 member D2)
- SLC7A11 (solute carrier family 7 member 11)
- TAF5L (TATA-box binding protein associated factor 5 like)
- TBC1D1 (TBC1 domain family member 1)
- TDRD9 (tudor domain containing 9)
- TFCP2L1 (transcription factor CP2 like 1)
- TMEM184A (transmembrane protein 184A)
- TRIM67 (tripartite motif containing 67)
- TSHZ2 (teashirt zinc finger homeobox 2)
- USP28 (ubiquitin specific peptidase 28)
- USP48 (ubiquitin specific peptidase 48)
- USP7 (ubiquitin specific peptidase 7)
- WNT8A (Wnt family member 8A)
- XRN1 (5'-3' exoribonuclease 1)
- YAE1D1 (Yae1 domain containing 1)
- YWHAG (tyrosine 3-monooxygenase/tryptophan 5-monooxygenase activation protein gamma)

Predicted targets, score 90 to 100 (21):
SPTAN1, ANKMY2, MGAT3, STRBP, SLC39A9, ZBTB49, VMO1, LOC769317, GPX8, MVB12B, RBM24, BMPR1A, VPS36, PTER, MBTPS2, GABRA4, RASSF3, EHF, RB1CC1, GTF2I, NEXMIF

Transcript models since retired from RefSeq, score 80 or more (68):
- XM_015288348
- XM_015282688
- XM_420577
- XM_015288349
- XM_015290375
- XM_015286338
- XM_015295955
- XM_015285814
- XM_015279282
- XM_015287772
- XM_015295291
- XM_015277315
- XM_015289611
- XM_015286320
- XM_015296643
- XM_015281440
- XM_015286329
- XM_015279288
- XM_015279292
- XM_015283899
- XM_015288706
- XM_015286311
- XM_004940450
- XM_004945308
- XM_015286332
- XM_015277316
- XM_015278293
- XM_015284892
- XM_015279284
- XM_015285194
- XM_015292778
- XM_015279419
- XM_015277072
- XM_015278204
- XM_015297091
- XM_015281996
- XM_015289555
- XM_015299325
- XM_015280205
- XM_015296004
- XM_015286315
- XM_015279286
- XM_015279420
- XM_015273878
- XM_015288648
- XM_015285185
- XM_015281439
- XM_015285179
- XM_004935372
- XM_015279293
- XM_015286341
- XM_015291385
- XM_004945071
- XM_015295952
- XM_015279290
- XM_015280450
- XM_003641125
- XM_015284806
- XM_015279283
- XM_015284891
- XM_015302302
- XM_015276923
- XM_015279285
- XM_015294033
- XM_015272706
- XM_015279294
- XM_015277314
- XM_015279287
